Compound: PD134361
Species: Homo sapiens
Database: Probes & Drugs

Targets (5):
- FLT3 (fms related receptor tyrosine kinase 3): biochemical pActivity 8.43
- CYP1A2 (cytochrome P450 family 1 subfamily A member 2): biochemical pActivity 4.75
- KIT (KIT proto-oncogene, receptor tyrosine kinase): biochemical pActivity 6.64
- PDGFRA (platelet derived growth factor receptor alpha): biochemical pActivity 6.76
- KCNH2 (potassium voltage-gated channel subfamily H member 2): cellular pActivity 5.17
